Organism: Homo sapiens
Source: GeneSigDB
Tissue: Leukemia
Study organism: Human
Platform: affy_HuGeneFL
Source paper: PMID 14517214, Table11

Genes (51):
- RGS2 (regulator of G protein signaling 2)
- TRIB1 (tribbles pseudokinase 1)
- CA2 (carbonic anhydrase 2)
- GLIPR1 (GLI pathogenesis related 1)
- PTPRC (protein tyrosine phosphatase receptor type C)
- GBP1 (guanylate binding protein 1)
- HCAR3 (hydroxycarboxylic acid receptor 3)
- SERTAD2 (SERTA domain containing 2)
- SERPINI1 (serpin family I member 1)
- CD7 (CD7 molecule)
- ARHGEF5 (Rho guanine nucleotide exchange factor 5)
- LST1 (leukocyte specific transcript 1)
- CXCR4 (C-X-C motif chemokine receptor 4)
- ID2 (inhibitor of DNA binding 2)
- VCL (vinculin)
- RAB31 (RAB31, member RAS oncogene family)
- BTG2 (BTG anti-proliferation factor 2)
- TANK (TRAF family member associated NFKB activator)
- ARG1 (arginase 1)
- ACSL1 (acyl-CoA synthetase long chain family member 1)
- SOD2 (superoxide dismutase 2)
- CCND2 (cyclin D2)
- DYNLT3 (dynein light chain Tctex-type 3)
- TUBB (tubulin beta class I)
- HMOX1 (heme oxygenase 1)
- FIG4 (FIG4 phosphoinositide 5-phosphatase)
- PTPN3 (protein tyrosine phosphatase non-receptor type 3)
- AKAP12 (A-kinase anchoring protein 12)
- BTG1 (BTG anti-proliferation factor 1)
- BIK (BCL2 interacting killer)
- TRGC1 (T cell receptor gamma constant 1)
- ARC (activity regulated cytoskeleton associated protein)
- C3AR1 (complement C3a receptor 1)
- SPINT2 (serine peptidase inhibitor, Kunitz type 2)
- SERPINF1 (serpin family F member 1)
- KLF5 (KLF transcription factor 5)
- LITAF (lipopolysaccharide induced TNF factor)
- GCH1 (GTP cyclohydrolase 1)
- PTX3 (pentraxin 3)
- NFIL3 (nuclear factor, interleukin 3 regulated)
- KCNMB1 (potassium calcium-activated channel subfamily M regulatory beta subunit 1)
- EEF1A2 (eukaryotic translation elongation factor 1 alpha 2)
- S100A9 (S100 calcium binding protein A9)
- EXTL2 (exostosin like glycosyltransferase 2)
- SECTM1 (secreted and transmembrane 1)
- GGH (gamma-glutamyl hydrolase)
- KIAA0513 (KIAA0513)
- IL1RN (interleukin 1 receptor antagonist)
- ANXA1 (annexin A1)
- BCL2A1 (BCL2 related protein A1)
- MLC1 (modulator of VRAC current 1)

Signature: Leukemia_Tavor03_52genes
TABLE I C/EBPa  up-regulated genes in KCL22 cells a Mean -fold changes were calculated using a simple division of raw expression values between experimental sample and control.
b Probability of a false-positive on individual genes using Student?s t test is reported as p values.
